Organism: Macaca mulatta
Source: Gene Ontology annotations
Aspect: biological process
Evidence codes: IBA biological aspect of ancestor; IEA electronic annotation

Genes annotated directly (4):
- PLIN1 (perilipin 1): involved in, IBA
- TMEM41A (transmembrane protein 41A): involved in, IEA; IBA
- PLA1A (phospholipase A1 member A): involved in, IBA
- LIPI (lipase I): involved in, IBA; IEA

Genes annotated directly: involved in, IEA (60):
PLCH1 PLA2G4C LPL PLCH2 PLA2G4D PLCB2 APOA4 PLCXD3 PNPLA2 PLA2G6 ACAP1 LOC717517 PLCD4 PLA2G1B PLCG2 CYP1B1 PLA2G5 LIPE PLCZ1 PNPLA5 OC90 PLA2G2C PLA2G2D PPT1 PLCL1
CFI PNPLA7 PLA2G4E PLCB1 PLA2G2A PLCD3 PNPLA3 HEXA PLA2G12B PNPLA8 TDRD12 PLCL2 LIPH PLCB3 PLA2G4B PLA2G4A PNPLA4 PLCXD2 PLA2G2E HEXB ABHD15 PLA2G4F PNPLA6 LOC718510 CLPSL1
PNPLA1 PLA2G12A MGST2 PLCG1 SIRT2 PLCD1 CLPS PLCE1 PLA2G2F PLCB4

Further genes annotated to more specific terms (164):
A0A5F8AAQ7, AADAC, ABCD1, ABCD2, ABCD3, ABCD4, ABHD1, ABHD12, ABHD12B, ABHD16A, ABHD16B, ABHD2, ABHD3, ABHD6, ACAA1, ACAA2, ACAD10, ACAD11, ACADL, ACADM, ACADS, ACADVL, ACER1, ACER2, ACER3,
ACOT7, ACOT8, ACOX1, ACOX2, ACOX3, ADHFE1, ADIPOQ, ADTRP, AIG1, AKR1C1, AKR1D1, ANGPTL3, AOAH, APOA2, APOA5, ASAH1, ASAH2, AUH, BCO1, BCO2, BDH2, CEL, CPS1, CPT1A, CPT1B,
CPT1C, CPT2, CRAT, CROT, CYP19A1, CYP1A1, CYP1A2, CYP1D1, CYP24A1, CYP26A1, CYP26B1, CYP26C1, CYP27A1, CYP27B1, CYP2W1, CYP46A1, CYP4F11, CYP7A1, DAGLA, DAGLB, DECR1, DECR2, DGKD, DPEP1, DPEP2,
DPEP3, ECH1, ECHDC1, ECHDC2, ECHS1, ECI1, ECI2, EHHADH, ENPP2, ETFA, ETFB, ETFDH, F7CFF5, FABP1, FABP4, FABP6, FGF23, FITM2, GALC, GBA1, GBA2, GBA3, GCDH, GDPD1, GDPD3,
GLA, GLB1, GM2A, GPCPD1, HACL1, HADH, HADHA, HADHB, HAO1, HNRNPL, HPGD, HSD11B1, HSD17B10, HSD17B11, HSD17B4, HSD17B6, LIPC, LIPG, LOC106996453, LOC699486, LOC708660, LOC711440, LPIN1, LPIN2, LPIN3,
LYPLA2, MGLL, MMUT, NAGA, NEU1, NEU2, NEU3, NEU4, NUDT7, OXCT1, PCCB, PEX2, PHYH, PLA2G15, PLA2G7, PLD1, PLD2, PLPP6, PNLIP, PNLIPRP1, PNLIPRP2, PNLIPRP3, PPARD, PRDX6, SGPL1,
SGPP1, SGPP2, SLC25A17, SLC27A2, SMPD1, SMPD2, SMPD3, SMPD4, SMPDL3A, SPP1, SRD5A3, SULT1E1, SYNJ1, VPS54

GO term: lipid catabolic process
The chemical reactions and pathways resulting in the breakdown of lipids, compounds soluble in an organic solvent but not, or sparingly, in an aqueous solvent.
Identifier: GO:0016042
Synonyms: lipid breakdown; lipid catabolism; lipid degradation; lipolysis
Parent terms: is a lipid metabolic process; is a catabolic process
Child terms with annotated genes: steroid catabolic process (17); isoprenoid catabolic process (11); fatty acid catabolic process (65); lipopolysaccharide catabolic process (1); phospholipid catabolic process (39); glycolipid catabolic process (14); sphingolipid catabolic process (29); glycerolipid catabolic process (52); fatty acid derivative catabolic process (13)
